Organism: Homo sapiens
Source: Enrichr library Rummagene transcription factors
Set type: gene sets mined from supplementary tables of open-access papers
Resource: https://rummagene.com/

Genes (149):
EYA2, PIK3R1, PLEKHA1, HMG20A, P2RY1, ZNF251, JMJD1C, BRAP, PPARG, TFRC, SLC2A2, BRAF, FBRSL1, ZNF281, ETS1, MYL7, GLI2, RALY, SIX3, CRHR2, JAZF1, PITPNC1, HSD17B12, BMF, DGKB,
DGAT1, CDKN1B, GRB10, MAP2K7, TCF4, MAU2, ATP2A3, KCNJ11, CYTH1, TMEM154, NSD1, CTRB2, CRY2, PIK3C2B, KLF14, DMRTA1, HNF4A, MBNL1, FGF6, CTRB1, FAIM2, CALR, FTO, IGF2BP2, DEUP1,
INAFM2, DCAF12, RBMS1, MAST2, PEPD, MYO3A, GLIS3, UBE3C, RREB1, ZMIZ1, CMIP, SLC30A8, HAUS6, HIVEP2, C2CD4A, ZC3H4, CCND1, EMSY, ACSL1, HMGA1, ZBTB20, RGS17, HABP2, FAM234A, MAP2K5,
CEP120, CTBP1, PTCH1, ANKH, WDR11, ADAM30, SLC16A11, VEGFA, TRIM66, THADA, PRR14L, ZNF169, ST6GAL1, MOB1B, NUS1, TCF7L2, ERN1, KL, MRPS30, SLC22A3, JMY, WFS1, CAMK2B, CCND2, CLEC14A,
PGM1, NEUROG3, ACVR1C, NKX6-1, ZNF236, MC4R, APOE, CEP68, HMGA2, BCL2, KCNQ1, RCCD1, TRAF3, SPRED2, MPHOSPH9, BEND3, JADE2, ABO, RETREG3, PELO, TLCD3B, DSTYK, PTEN, CDC123, NF1,
AUTS2, ATG16L1, PCGF3, CEBPB, GPSM1, PROX1, TLE1, MAPKBP1, HLA-DRA, KCNU1, TET2, SIN3A, MNX1, SLC12A8, RAI1, CDKN2C, GIPR, LCORL, XKR6, MACF1, ARAP1, ARL15, NFAT5, ABCB10

Set: PMC9179018-NIHMS1792335-supplement-Supplementary Tables.xlsx-ST18-Unnamed 7 ST18
Study: PMC9179018
